106 min post first-cleavage Ce
Caenorhabditis elegans, WormBase development annotations

The time period encompassing the 106th minute post first cleavage at 20 Centigrade with respect to Sulston's lineage tree.

Identifier: WBls:0000217
Parent terms: is a occurrent; is a C. elegans life stage occurring during gastrulation; part of gastrulating embryo Ce

Genes expressed at this stage: WBPaper00040986 (13):
tbx-38, tbx-8, nhr-2, sdz-28, hnd-1, end-3, egl-27, end-1, ref-1, F38C2.7, pal-1, B0310.2, med-2
